Organism: Homo sapiens
Source: Harmonizome dataset DepMap CRISPR Gene Dependency
Set type: cell line
Association: gene-cell line associations by sensitivity of cell line to gene knockdown
Measurement: relative cell proliferation

Genes (251):
GPR146 FZD4 TMEM196 PRSS23 GRK4 GPER1 ME3 MOGAT2 P4HA3 FGF3 ITGA2 OCM DIXDC1 KCTD14 NWD2 GDPD5 FAM53A TBC1D1 TLR10 UVSSA NDUFS4 SLCO2B1 OTULINL FGF4 GAL
CAPN5 MRGPRD SH3BP2 MRGPRF OMP MYO7A MAP6 VSTM2A KCTD21 C2CD4C RAMP3 TSKU USP35 KLHL35 NSD2 KDELR2 SUGCT RGS12 MICALL2 MYEOV ARRB1 FGF19 LRRC32 MYLK4 ASPNAT
WNT11 MAFK MSANTD1 F2R MMD2 PCDH7 PAK1 THRSP GCM2 CIITA ST6GALNAC4 KRT18 EVX1 NEDD9 DNAH5 BMPER IGHMBP2 AAMDC SNX8 EHHADH OLFM4 SNCB WDR19 SCIN KLHL5
STAT6 SMOX CDH12 KLK9 GAB2 RAB30 IHO1 PCSK7 ASS1 EPX CBX3 LANCL2 GDPD4 MACC1 HOXA7 SPMAP2 GNAI1 FBXW12 HDAC9 IMPDH1 CDH2 FAM167A NQO2 SIRT5 COL7A1
B3GNT6 JHY CXCR5 IRF4 CTBP1 TESMIN SUCO OR7E24 SHC2 MPPED1 SOX10 FLYWCH2 SAMD7 RIC8A FUT3 HOXC12 FNDC3B TNF VAC14 NICOL1 ST6GALNAC6 CIMAP1D MYO1A TGM3 COL17A1
SPACA7 ZNF20 NOTCH4 MAP2K7 RNF216 TPM2 C16orf54 EGFLAM SLC4A9 BBS9 ZFAND2A KCNN1 GP9 RFFL PMEL ZNF683 SP7 CALM1 MCEMP1 SLC9A3 IQCF6 ZNF169 TAT CRYGC ELFN1
NKAPD1 RIMOC1 HUS1B TULP4 DDX25 SPATA32 TAPT1 ARID3C EIF4H KHDC1L SOCS3 CASP10 TEX29 PYM1 KIF4B COL28A1 FBXO10 PAN2 ADD1 CAMK1G ZBTB8B FAHD2B BPHL WNT10B WNT10A
HOXA9 DCAF15 IQCF2 TPPP GAS6 TEAD1 IL21 MIGA2 OR6C4 PER1 NFE2L3 CUL7 ZBED6 TBX4 IFNLR1 ACSL5 RADIL FGFR3 LAMP2 CYP2W1 TAL2 PRSS50 IFITM2 ASPSCR1 ITGA8
ECT2L DLX4 OTULIN DLGAP3 MYO1H PDZK1IP1 OCM2 PRR30 C1QL4 SMIM11 NME8 NEK1 SHOC2 C1QTNF3 PRLR TMEM14C NRTN CCDC180 CNTNAP1 ITPRIPL1 MSS51 DDX43 MYL6B CAPN9 FURIN
SCOC IFNA2 LCN2 OXGR1 CCDC144A CTAGE1 AQP6 SFRP4 BLCAP PTP4A3 HIKESHI CCDC51 ELOVL2 OXT ADRM1 PGAP2 LINGO3 OR4D1 FUT5 SIRPB1 HMGCS2 RARRES2 TICAM1 NTN3 PLXNB1
COL5A3

Set: HS852T
Melanoma cell line (Cancer Dependency Map)
Link: https://depmap.org/portal/cell_line/ACH-000274
